GO term: histone mRNA catabolic process
Species: Caenorhabditis elegans
Database: Gene Ontology annotations
Description: The chemical reactions and pathways resulting in the breakdown of histone messenger RNA (mRNA).
Identifier: GO:0071044
Parent terms: is a nuclear-transcribed mRNA catabolic process; is a histone mRNA metabolic process
Aspect: biological process
Evidence codes: IBA biological aspect of ancestor

Genes annotated directly (1):
- crn-3 (Exosome complex component 10 homolog): involved in, IBA
